# MIXL1 (Mix paired-like homeobox)

Organism: Homo sapiens
Source: ChEA3 tissue library, retina
Content: genes co-expressed with the factor in samples of this tissue

Co-expressed genes (300):
UGT1A7, UBTFL11, CIBAR1P2, SLC5A1, FAM110D, CYP3A43, ACSM3, PATL2, GEMIN6, AXDND1, LRRC25, SCGB2B2, RP11-241F15.3, AC093166.3, RP11-548K12.2, RP11-77H9.1, DRC7, AKR1B10P2, MTND3P3, MS4A8, OR6C64P, RP11-353N4.5, GRAP2, SLC5A12, RP11-461G12.2,
RP11-12A20.6, A1CF, DNAJB7, MTND3P9, LILRB5, PTCHD1, KCNE1, RP4-673D20.3, ITPRID1, NCF1, RAET1E, IQCJ, RP1-130L23.1, ANP32D, CFAP97D1, ALG1L2, GOLGA2P9, ZNF345, OR4K8P, FAM227B, RP11-15B24.5, MTCO1P9, SCUBE2, SPDYE22P, LRRC69,
MTATP8P1, MTND6P22, RP11-208P4.1, SLC2A9, RP11-726G23.12, PLEKHG7, G6PC1, CFHR3, KLF17, OVCH1, RGSL1, ZNF90P3, TERB1, MTND5P7, BP-2189O9.2, FER1L6, TMEM52B, RPS2P45, USP29, AC007899.3, PON3, LDLRAD1, TNFSF14, HNRNPA3P11, MTCO3P5,
RERGL, SCB-64M4.1, NME8, KLRC1, OR10H3, BEND2, SPATA31G1, VENTXP4, XIRP2, CA6, AC010967.1, TCAM1P, SNX29P2, MTCYBP11, SLC9B1P3, SPIB, SRRM1P3, MTND3P2, ANKRD66, F9, PDLIM1P3, MTCYBP3, MMAA, SLC36A2, DMBT1L1,
EXOC3L2, RP11-570L14.1, CASP5, DEFB129, AC007347.1, EIF4A2P2, HRH4, NLRP12, CYP4A26P, RP1-190J20.2, RP11-457M11.6, CTB-95D12.1, MDS2, ADAM18, RP11-760D2.13, KRTAP21-4P, CTD-2613O8.1, MYBPC2, GAGE1, HSPD1P3, AC091493.1, AKAP4, PTPN7, OR51F3P, TRIM72,
IGHVII-20-3, EXD1, AC107081.1, RP11-216M21.1, AP000705.8, RP3-521E19.3, DEFB128, MCTP2, OR51H1, RP13-130D24.1, TAS2R40, MTND2P24, SPATA31A7, CLEC1B, CASP1P2, IGHV3OR16-10, MTCO1P22, OR6C75, MTND4P27, SLC36A3, BTBD7P1, FTLP6, CAGE1, ACSM4, ADAM2,
GABRA2, IZUMO3, MTND4P25, MTND2P22, RP11-629F19.1, TRIM77, RP11-177B4.1, TRIM51FP, MTCO2P8, TGM3, POLR1G, LECT2, SLC15A1, POTEB3, OR4C7P, RP11-467J12.4, MMP26, AC019109.1, RP11-15J23.1, ARHGAP30, AC140725.7, RP11-30P21.2, RP11-1016B18.1, RP11-507M3.1, RPL21P135,
AGMO, OR4C1P, AC115115.4, KIR2DS2, TSGA13, GTF2IP7, SLC28A2, TASL, RP11-362F19.2, NBPF6, RP5-837O21.8, C8orf74, CCL3L1, ZIM3, MTND4P33, HMGB3P11, AC131263.1, ANTXRL, DDX3P3, AC007204.3, IL22RA2, OR4A2P, CTD-2126E3.5, ICOS, TRIM43CP,
BAGE2, RP11-358L22.2, RFX6, RP13-238N7.2, RP11-401E5.2, IL12B, KLB, SPIN2A, ZNF440, HAL, RP1-223H12.5, CTD-2272G21.1, HAMP, FCRL6, SLC5A8, FCRL4, CRIPTO3, RP11-452D2.2, MINAR2, ACTG1P17, TRIM66, MTCO2P18, MTND1P11, UGT3A1, MAP2K4P1,
NRBF2P1, PRSS40A, OR2M7, HSD3B1, HNRNPA1P73, RP11-1109M24.7, RP11-1109M24.14, MTND4P30, RP11-12A20.7, POTEI, RP11-34P1.1, TSBP1, RP11-548K12.1, RSL24D1P2, RAD9B, ENPP6, CIROZ, MTND4P26, GFRAL, TPRG1, KB-1980E6.2, SPINK8, OR4U1P, RP11-751L19.1, SPATA31C1,
KLK4, PARP11, OTUD6A, SIRPB2, RP3-499B10.3, TRPV6, MTND4LP24, OR52A1, CCR5, IL2RB, FBXO40, RP11-189G24.2, RP11-81A1.8, SLC7A9, RP11-463M14.1, ERN2, SFT2D3, CCDC63, LDHBP1, WI2-88277B6.1, AIF1, TTLL10, UBE2L5, RP11-266L9.1, FAM221B,
RP11-797H7.1, ERP27, IGHVII-44-3, OR7E62P, CD200R1L, MTND1P4, CSTL1, ARGFXP2, SPACA7, RP11-226P1.1, MTCYBP22, AC093826.1, MTND3P25, RP11-1113L8.6, MTND2P15, TMPRSS15, SHC1P2, MTND1P35, IL17A, RP11-114G11.3, MTCO2P17, ADAD1, RP11-147I3.1, MRPS17P1, NDE1P2
